# amino acid activation for nonribosomal peptide biosynthetic process

Organism: Danio rerio
Source: Gene Ontology annotations
Aspect: biological process
Evidence codes: IBA biological aspect of ancestor

Activation of an amino acid for incorporation into a peptide by a nonribosomal process.

Genes annotated directly (1):
- aasdh (aminoadipate-semialdehyde dehydrogenase): involved in, IBA

Identifier: GO:0043041
Parent terms: is a amino acid activation; part of nonribosomal peptide biosynthetic process
